Organism: Homo sapiens
Source: Enrichr library Rummagene transcription factors
Set type: gene sets mined from supplementary tables of open-access papers
Resource: https://rummagene.com/

Genes (1259):
A1BG, ABCA12, ABCB1, ABCD2, ABCF1, ABI3BP, ABLIM1, ACADVL, ACOT4, ACP1, ACSF2, ACSS2, ACTA1, ACTN1, ACTN3, ACVRL1, ADAM12, ADAM19, ADAM21, ADAM33, ADAMTS10, ADAMTS15, ADAMTS17, ADAMTSL4, ADAP1,
ADAR, ADCK5, ADCY3, ADCY6, ADIPOR2, ADK, AFAP1, AGPAT3, AGRN, AHCTF1, AHNAK2, AHRR, AIFM3, AIRE, AKAP8L, AKT1S1, AKT2, ALDH16A1, ALDH1A3, ALDH1L1, ALDH5A1, ALDH7A1, ALKBH3, ALPL, ALS2CL,
ALX4, ANGEL2, ANK1, ANKLE1, ANKRD11, ANKRD17, ANKRD33B, ANKRD53, ANKS1B, ANO1, ANO10, ANO3, ANTXRL, ANXA10, ANXA11, ANXA2, ANXA2P2, ANXA6, AP2M1, APH1B, APLNR, APOE, APOOL, APTX, ARAP1,
ARC, ARFGAP3, ARHGAP6, ARHGAP8, ARHGEF1, ARHGEF16, ARHGEF28, ARL5A, ARL6IP4, ARSA, ASB16, ASIC4, ASTN2, ATAD3A, ATAD3B, ATAD3C, ATG13, ATG2A, ATG2B, ATP13A1, ATP1A2, ATP1A3, ATP2A3, ATP7A, ATXN2L,
AURKC, AUTS2, AVPR2, AXL, BAIAP2L2, BAZ2A, BBOX1, BCAR1, BCAR3, BCL2L11, BCR, BDKRB2, BEST3, BIN1, BMP15, BMP8A, BMP8B, BNIP2, BORA, BRAF, BRAT1, BRCC3, BTNL9, BUB1, BUB1B-PAK6,
C1QBP, CABLES1, CACNA1C, CACNA1D, CACNA1H, CACNA2D2, CAD, CALCR, CAMK2B, CAMTA1, CAND2, CAPG, CAPN10, CAPN15, CAPZB, CARD10, CARD14, CAT, CATSPERG, CCBE1, CCDC149, CCDC154, CCDC167, CCL25, CCM2,
CCND1, CCNE1, CD151, CD320, CD4, CD44, CD47, CD48, CD52, CD7, CD81, CD8A, CDC20B, CDH15, CDH4, CDHR5, CDK11A, CDK11B, CDK18, CECR2, CELSR1, CEP104, CEP170B, CEP192, CEP250,
CERKL, CGB1, CGB2, CGB3, CGB5, CGB7, CGB8, CHCHD3, CHID1, CHP1, CHRD, CHRDL2, CHRFAM7A, CHRNA3, CHRNA4, CHRNA7, CHRNA9, CHRNB2, CIITA, CKAP5, CLASRP, CLEC16A, CLEC18A, CLEC18B, CLEC18C,
CNOT10, CNRIP1, CNTN2, COBL, COG1, COG7, COL11A1, COL11A2, COL16A1, COL27A1, COL4A1, COL4A2, COL5A1, COL5A3, COL6A1, COMMD3, COX4I1, COX7A2, COX7A2P2, CPN2, CPSF6, CPZ, CRB2, CREB3L1, CREB3L2,
CREG1, CRELD2, CRIM1, CROCC, CSF3, CSMD2, CSNK1E, CTBP2, CTDSP1, CTPS2, CTSE, CTSH, CUX1, CUX2, CXCR5, CYP11A1, CYP1B1, CYP46A1, CYP4F3, CYP4V2, CYTIP, DAGLB, DAPK2, DAXX, DBH,
DBI, DCHS1, DCHS2, DCP1B, DDHD1, DDX1, DDX11, DDX11L8, DDX12P, DDX27, DECR2, DEF6, DENND1A, DENND2A, DENND2D, DENND4C, DEPTOR, DES, DGKQ, DHDH, DHX34, DIP2B, DIS3, DLG5, DLGAP4,
DMBX1, DMKN, DMXL1, DNAH5, DNAJC13, DNHD1, DNM1L, DNM3, DOK3, DPF1, DPP6, DPP7, DPYD, DRC4, DSC3, DSP, DTNB, DTNBP1, DTYMK, DUOX1, DUSP8, DVL1, DVL1P1, DYNC1LI1, DYNC2LI1,
DYSF, E2F2, EARS2, EBI3, ECE1, ECHDC3, EDAR, EEF1A2, EFEMP2, EFNB2, EGLN3, EHBP1L1, EIF3M, EIF4EBP3, EIF4G2, ELF3, ELL2, ELP4, EMC8, EN2, ENDOV, ENG, ENKUR, EP300, EPDR1,
EPHA1, EPHA10, EPHB2, EPHB4, EPN3, EPO, EPPK1, EPS8L2, EPSTI1, ERN1, ESAM, ESPN, ESRP1, ETNK1, EVC, EVC2, EXOC3L2, F10, F13A1, F2RL3, F7, FADS3, FAM114A1, FAM120C, FAM135B,
FAM149A, FAM20A, FAM53A, FANCA, FANK1, FARP1, FARSA, FARSB, FBLIM1, FBN2, FBRSL1, FBXL6, FBXO17, FBXW10, FBXW10B, FCGBP, FDXR, FES, FLT1, FLT3LG, FLT4, FMNL1, FN1, FOXA2, FOXD4,
FOXD4L1, FOXD4L3, FOXD4L4, FOXD4L5, FOXD4L6, FOXN1, FOXP1, FOXRED2, FPGS, FREM2, FRG1, FRK, FRYL, FSCN1, FTCD, FTSJ3, FUS, FUZ, FXYD3, FZD8, G3BP1, GAA, GABBR2, GAK, GALNT14,
GALNT15, GALNT18, GALNT2, GALNTL6, GALT, GATA1, GATA4, GATA5, GCAT, GDF7, GDPD5, GEN1, GFPT1, GFRA1, GGT1, GGT2P, GGT3P, GGTLC1, GGTLC2, GGTLC3, GHRHR, GLB1L, GLG1, GLIS3, GLYR1,
GNA15, GNG7, GNS, GOLIM4, GOT2, GP6, GPBP1, GPC1, GPER1, GPHRA, GPHRB, GPLD1, GPX3, GRAMD1A, GRHL1, GRIN2C, GRIN2D, GRK5, GRM4, GRWD1, GSDMD, GTF2A1, GTPBP3, GUCD1, GUCY2D,
GYS1, HAPLN3, HAUS6, HDAC10, HEATR6, HELZ, HELZ2, HERC2, HIF3A, HINT1, HIP1R, HLA-DQB1, HLA-DQB2, HLA-DRB1, HLA-DRB3, HLA-DRB4, HLA-DRB5, HLX, HMCN2, HNF1B, HNRNPA1, HNRNPA1L2, HNRNPA1L3, HOXB6, HOXB8,
HPS5, HRC, HSP90AA1, HSP90AA4P, HSPBP1, HSPG2, HTATIP2, HYDIN, ICOSLG, IFITM2, IFITM3, IGF2, IKBKB, IKZF4, IL17RA, IL6R, ILF3, INPP1, INPP5D, INPPL1, INSIG2, INSL3, INSRR, INTS1, INTS9,
IPMK, IPO7, IPO8, IQGAP2, IQSEC3, IREB2, IRF5, IRF7, IRF8, IRGQ, IRS1, IRS2, IRX3, ISOC1, ITGA11, ITGAX, ITIH5, ITSN1, ITSN2, IVD, JAG2, JMJD4, JPH2, KALRN, KANK3,
KCNH3, KCNJ12, KCNJ18, KCNQ2, KCNT1, KCTD10, KDM3B, KDM4B, KDM4C, KDM5B, KHSRP, KIAA0040, KIF16B, KIF21B, KIF26B, KIF5C, KIF7, KIFC2, KIFC3, KIRREL2, KIRREL3, KISS1R, KLF7, KLK1, KLK10,
KLRC1, KLRC4, KMT2D, KRTAP4-1, KRTCAP3, KSR1, LAMA5, LAMB3, LAMP3, LASP1, LAT2, LBR, LCMT1, LDB3, LDHAL6A, LDHAL6B, LDLRAD2, LDLRAP1, LENG8, LENG9, LGALS3, LGI4, LGR4, LHB, LIG1,
LILRA1, LILRA2, LILRA3, LILRA4, LILRA6, LILRB1, LILRB2, LILRB5, LIN7C, LITAF, LMNA, LMO2, LMO4, LMX1B, LRP4, LRP5, LRR1, LRRC27, LRRC31, LRRFIP2, LRWD1, LSR, LSS, LUC7L2, LYRM4,
LZTS2, MACF1, MADD, MAG, MAGI2, MAMSTR, MAN2A1, MAN2A2, MAN2B1, MAP2K3, MAP3K4, MAP3K6, MAP7, MAPK13, MAPK15, MAPT, MAT1A, MAU2, MBOAT4, MBP, MBTPS1, MCF2L, MCOLN2, MCPH1, MCRS1,
MDH2, MED12L, MED14, MED15, MED6, MEF2D, MEGF6, MEGF8, MEIS2, MEIS3, MEIS3P1, MEIS3P2, MFSD12, MGAT5B, MGMT, MIA, MICAL1, MICAL2, MICALL2, MIF4GD, MIMS2, MIPEP, MKNK2, MLXIP, MMD2,
MME, MMRN1, MN1, MOB1A, MPHOSPH10, MRGPRX2, MRGPRX3, MRM1, MROH1, MROH6, MROH7, MROH8, MRPL23, MRPL42, MSH3, MST1, MST1L, MTCH1, MTCL2, MTFMT, MTHFR, MTHFSD, MTRF1L, MTSS1, MUC16,
MUC17, MUC19, MUC2, MUC20, MUC3A, MUC3B, MUC4, MUC5B, MUC6, MVB12B, MVK, MYH10, MYH11, MYH13, MYH14, MYH3, MYH9, MYLK4, MYO15B, MYO18B, MYO1C, MYO1H, MYO7A, MYOM2, MYOM3,
MZF1, NAB1, NADSYN1, NAE1, NAP1L1, NAP1L4, NBEAL2, NCBP1, NCF1, NCF1B, NCF1C, NCLN, NCOR2, NDRG1, NDST1, NDUFB4, NDUFB7, NEFH, NEU4, NFAM1, NFASC, NHSL3, NIPAL3, NKD1, NLRP2,
NLRP7, NME9, NOTCH3, NOTCH4, NOVA2, NPHP4, NPRL3, NR1I3, NRIP2, NRL, NRTN, NRXN1, NTN1, NTNG2, NUDT22, NUP98, OAS2, OAS3, OBSCN, OBSL1, OFD1, OGDHL, OIT3, OLFML1, OLFML2B,
OPHN1, OPLAH, ORAI2, OSBPL2, OSBPL5, OSCAR, OTOF, OTUB1, OTX1, P2RY1, PADI1, PADI2, PAK6, PALD1, PAPPA2, PARP12, PARP4, PAX8, PCCA, PCDH17, PCDHA5, PCDHB14, PCDHGA2, PCK1, PCLO,
PCNT, PCSK5, PCSK9, PCYT1A, PDE3A, PDE4DIP, PDE5A, PDGFA, PDGFC, PDIA6, PDLIM5, PENK, PFKL, PGR, PHACTR3, PHF2, PHF21B, PHLPP2, PHRF1, PIEZO1, PIGA, PIK3C3, PIM1, PIP5K1C, PISD,
PITPNM3, PITRM1, PKD1L2, PKN3, PKP1, PKP3, PLA2G2A, PLA2G4C, PLAC1, PLCB2, PLCB3, PLCD1, PLCH2, PLEC, PLEKHA6, PLEKHA7, PLEKHM1, PLIN4, PLK2, PLOD1, PLXNA2, PMPCA, PMPCB, PNPLA2, POLD2,
POLE, POLI, POLR1D, POLR2A, POLR2B, POLR2J, POLR2J2, POLR2J3, POLR2L, POLRMT, POM121, POM121B, POM121C, POR, POU3F2, PPFIA2, PPFIA3, PPFIBP1, PPFIBP2, PPIL4, PPP2R2C, PPP2R3B, PPP2R5D, PPP4R2, PRDM11,
PRDM14, PRDM15, PRKCH, PRKRIP1, PRMT1, PRMT3, PRODH, PRPF19, PRRG2, PRSS1, PRSS2, PRSS3, PRSS3P2, PSCA, PSMB4, PSMD13, PSMD3, PSPC1, PSPH, PTBP1, PTCH1, PTEN, PTGDS, PTGIR, PTK2B,
PTK6, PTOV1, PTPN4, PTPRF, PTPRH, PTPRJ, PTPRS, PTPRT, PWP2, PYROXD1, PYROXD2, PYY, PYY3, QPCTL, QRICH2, RAB11FIP1, RAB11FIP3, RAB11FIP4, RAB17, RAB21, RAB36, RABGEF1, RABL6, RAD17, RAD51AP1,
RAD52, RADIL, RAE1, RAF1, RAI1, RANBP2, RAP1A, RAPGEF3, RAPGEF5, RAPSN, RARA, RASA3, RASAL3, RASGRF1, RAVER1, RBFOX3, RBM19, RBM42, RBM6, RBPMS2, RC3H2, RCN1, RCOR1, RDH13, RDX,
REC8, RECQL4, RECQL5, REEP5, REG3A, REG3G, RELT, RFC1, RFX1, RGS19, RGS3, RHBDF1, RHBDF2, RHOT2, RHPN1, RIT1, RNF126, RNFT2, RNPEP, ROCK2, RORC, RP1L1, RPAP2, RPL4, RPL8,
RPN1, RPS11, RPS12, RPS25, RPS28, RPS6KA5, RPS9, RPSA, RPSA2, RRM2B, RTKN2, RYR1, SAC3D1, SAMD12, SARS2, SART3, SCAF1, SCAMP5, SCIN, SCN2A, SCRIB, SCUBE2, SDC1, SDHA, SDHAF1,
SDK1, SDK2, SDSL, SEC14L4, SEC22B, SEC61G, SEC63, SEMA6A, SEMA7A, SERPINE1, SERPING1, SERTAD3, SFTPD, SFXN1, SGK2, SGSH, SH2B2, SH2D5, SH3BP4, SH3PXD2A, SHANK1, SHISA8, SHROOM2, SIGIRR, SIPA1L3,
SIRT3, SIRT6, SLC12A7, SLC12A8, SLC16A2, SLC1A3, SLC1A7, SLC22A16, SLC22A23, SLC25A25, SLC25A5, SLC26A11, SLC30A3, SLC36A4, SLC37A1, SLC38A10, SLC38A4, SLC39A14, SLC39A4, SLC44A4, SLC45A3, SLC45A4, SLC4A3, SLC4A8, SLC50A1,
SLC8A2, SLC9A3, SLC9A8, SLCO2A1, SLCO4A1, SLK, SMARCD2, SMG7, SMPD1, SMPD4, SMPDL3B, SNAPC4, SNED1, SNRPC, SOHLH1, SORD, SOS2, SOX7, SPATA2, SPATA21, SPATA2L, SPATA6, SPATC1, SPECC1, SPIB,
SPON2, SPPL2B, SPSB3, SPTB, SRA1, SRCIN1, SRD5A2, SREBF2, SRGAP3, SRPK1, SRSF10, SRSF7, SSBP4, SSTR2, SSUH2, ST3GAL1, STAB2, STAC2, STAT6, STIM1, STK11IP, STOML1, STRA6, STX8, STXBP3,
SULT1A1, SULT1A2, SULT1A3, SULT1A4, SVIL, SWAP70, SWT1, SYK, SYN2, SYNM, SYPL1, TAB1, TAP1, TARBP1, TASP1, TBC1D1, TBC1D14, TBC1D2, TBC1D5, TBCD, TBX15, TCF15, TCF19, TCOF1, TEX14,
TEX35, TFG, TG, TGM2, TGS1, THBS3, THBS4, THEM6, THUMPD1, TIMELESS, TIMM44, TIMP2, TINF2, TJP2, TK1, TLE3, TLE6, TLK1, TLN2, TM9SF4, TMC8, TMEM120B, TMEM164, TMEM176A, TMEM184A,
TMEM220, TMEM41B, TMEM44, TMEM74, TMEM86A, TMOD3, TMPRSS13, TMTC4, TNFRSF13B, TNK2, TNNC2, TNRC18, TNRC6A, TNS1, TNXA, TNXB, TOM1L1, TOP1MT, TOR4A, TPM1, TPMT, TPO, TPP1, TPSG1, TPTE,
TPTE2, TPTEP2-CSNK1E, TRAF2, TRAM1L1, TRAPPC10, TRAPPC12, TRAPPC8, TRAPPC9, TRIM17, TRIM54, TRIM7, TRMU, TRPC1, TRPM2, TRPM4, TRPV6, TSC2, TSEN54, TSHR, TSKU, TSLIG1, TSPAN4, TSPEAR, TTBK1, TTC17,
TTC22, TTC39C, TTLL3, TTN, TTYH1, TTYH2, TUB, TULP2, TULP4, TYMP, U2AF2, UBN1, UCHL3, ULBP1, ULBP2, ULBP3, ULK1, ULK3, UNC13A, UNC13D, UNC5B, UNC93A, UQCRFS1, UQCRFS1P1, USH2A,
USP11, USP42, USP43, USP47, VARS2, VAV1, VAV2, VIPAS39, VPS13A, VPS13B, VPS35, VRK3, VSX1, VWF, WBP11, WDHD1, WDR1, WDR46, WDR86, WIPI2, WNK2, WNT5B, WT1, WTIP, XKR8,
XYLT2, YIF1B, YTHDF1, YWHAE, ZBTB16, ZBTB17, ZBTB40, ZBTB48, ZC3H13, ZC3H3, ZC3H7B, ZDHHC11, ZDHHC11B, ZDHHC21, ZDHHC7, ZFP36L2, ZFR2, ZMIZ1, ZMYM4, ZNF23, ZNF268, ZNF277, ZNF280C, ZNF335, ZNF383,
ZNF467, ZNF484, ZNF512B, ZNF516, ZNF598, ZNF628, ZNF687, ZNF746, ZNF775

Gene set: PMC10011543-41419 2023 5707 MOESM4 ESM.xlsx-1434 Proliferation genes-ZNF766 ZNF766
Study: PMC10011543
